Organism: Mus musculus
Source: DoRothEA, low-confidence levels D and E
Confidence scale: A (highest, curated) to E (lowest, predicted from motifs or co-expression)

Confidence E, positive mode of regulation (427):
1110004F10Rik, 1110065P20Rik, 1700001O22Rik, 1700088E04Rik, Abhd16b, Acad10, Acad12, Acsf3, Adcy7, Adgrl2, Aimp1, Akap9, Akr1b1, Aldh1a2, Aldh1a3, Aldh3b2, Aldh3b3, Allc, Alox12, Ambra1, Ammecr1, Amot, Anapc15, Anapc15-ps, Anapc5,
Anxa10, Apba2, Arfgef3, Arhgap22, Arhgef18, Arid2, Arid4b, Arl4a, Atl3, Atp6v0a4, Atp9b, Avpr1a, BC031181, Bcas3, Blk, Bloc1s5, Bltp1, Brinp2, Btbd3, C1qtnf3, Ca14, Calcrl, Calm1, Cav1, Cav2,
Ccdc80, Ccnd1, Ccr5, Cdhr1, Cdk14, Cdkl2, Cdsn, Cep350, Cep95, Cfap65, Cfap91, Chrd, Chrm5, Clcn5, Cldn2, Cnga3, Cngb3, Cnmd, Colq, Cpne1, Cpq, Crx, Csn2, Cyb5a, Cyb5b,
Cyp3a11, Cyp3a13, Cyp3a16, Cyp3a25, Cyp3a41a, Cyp3a41b, Cyp3a44, Cyp3a57, Cyp3a59, Cyp4x1, Ddb1, Ddx3y, Defb15, Defb22, Defb34, Depdc1b, Dexi, Dio2, Dlg2, Dnmt3b, Dnmt3c, Dnttip2, Dph1, Dpp10, Dpp8,
Edaradd, Edrf1, Elp1, Enox1, Eny2, Erc2, Ermap, Eya2, Fam120a, Fam174c, Fam186b, Fas, Fblim1, Fbxl7, Fbxo9, Fer, Flt3, Fosl2, Foxred2, Frmpd3, Fto, Gabra4, Gabrg1, Gal3st1, Galnt16,
Gapdhs, Gda, Gip, Gjd4, Glis3, Gls2, Gng8, Golm1, Gorasp2, Gpbp1, Gramd2b, Grap2, Greb1, Grk6, Gsc, Gstk1, Gzmk, H1f2, H2bc14, H3c15, Hand2, Hapln1, Hdac9, Hddc3, Hectd4,
Heg1, Hepacam, Heph, Hey2, Hmox2, Hook1, Hoxd4, Hspa9, Htr3b, Htra4, Il19, Il6, Iqsec1, Irf4, Ivd, Kcna1, Kcnj13, Kcnt2, Kctd6, Kdm6a, Kif5b, Kl, Klhl14, Krt25, Krt8,
Krt80, L3mbtl4, Lancl2, Lca5l, Limk2, Lix1, Lmo2, Lrch3, Lrrc10b, Lrrc23, Lrrc4b, Magee1, Map1s, Map7, Mapk8, Mcts1, Med12l, Med23, Meox1, Mest, Mga, Mgst1, Mid2, Mideas, Miga2,
Mitf, Mlkl, Mllt6, Mobp, Morc4, Mplkip, Mrpl51, Mrps15, Mrrf, Msantd4, Mtdh, Muc15, Mutyh, Mycbp, Myh3, Myo3b, Myom3, Napg, Ncapd2, Neb, Nedd4l, Nfatc4, Nfxl1, Nid2, Nkain1,
Nkain4, Nmrk1, Noazfp, Npas2, Nr1i3, Ntrk2, Nts, Nudcd1, Nup214, Oaz3, Or10x1, Or10x4, Or13a1, Or1d2, Or2h1, Or2h1b, Or2h2b, Or2h2c, Or4c102, Or4c123, Or5b12, Or5b12b, Or5m9, Or5m9b, Or7a36,
Or7a38, Or7a40, Or7a42, Or9q2, Osbpl11, Oscp1, Ostf1, P2rx6, Parp11, Pbrm1, Pcbp2, Pcdh15, Pcx, Pcyt1b, Pdcl, Pde4c, Pdgfra, Pias4, Pik3c2a, Pkhd1, Pkm, Plekha5, Plekhg5, Pln, Plxnb1,
Ppp1r12a, Ppp4r1, Ppp6r3, Prdm10, Prdm12, Prelid3a, Pros1, Prpf4b, Prss1, Prss2, Prss3, Prss56, Psapl1, Psat1, Psme3, Ptdss1, Ptpn12, Ptpra, Ptprr, Qtrt2, Rab27a, Rab3gap1, Rab4b, Rabgap1l, Rcor1,
Reck, Reg3a, Reg3b, Reg3d, Reg3g, Rex1bd, Rgmb, Rgs8, Rho, Rims1, Rnf216, Rpl23, Rrm1, Rsad2, Rsph3a, Rsph3b, Rufy3, Rwdd2a, Rwdd2b, Sall3, Sall4, Satl1, Sbno1, Scimp, Scn4b,
Sdr9c7, Sec14l1, Sec16b, Sec23ip, Sel1l, Sh3tc2, Shroom3, Slc12a8, Slc17a1, Slc18a1, Slc22a1, Slc25a19, Slc35f4, Slc46a3, Slc7a13, Slc7a9, Slco4a1, Smad6, Smtnl2, Snd1, Sort1, Sox3, Srp54a, Srp54b, Srp54c,
Stambp, Stil, Stk10, Stk32c, Stk35, Ston2, Sugct, Syk, Syne1, Syt16, Taar2, Tal1, Tars2, Tas2r137, Tbc1d10a, Tbc1d31, Tcf4, Tesk2, Tex101, Tgm1, Tgm7, Thsd7a, Tiam2, Tigd2, Tlcd4,
Tle4, Tmem219, Tmem256, Tmem39b, Tmem45b, Tmem69, Tmem91, Tnip3, Tnrc6c, Toe1, Tomm70a, Tpbg, Traf2, Traf3ip2, Triqk, Trpm1, Try10, Try4, Try5, Ttll12, Ttll2, Txnrd1, Tyro3, Unc13b, Upf1,
Usp11, Usp4, Usp9y, Uty, Vdac2, Vps39, Vps45, Vps54, Vwa3a, Vwc2, Wdr27, Wdr35, Wipf2, Yme1l1, Zar1l, Zfhx2, Zfhx3, Zfp142, Zfp382, Zfp608, Zfp64, Zfp652, Zfp78, Zfp853, Zg16,
Zmpste24, Zscan26

Transcription factor: Gbx2 (gastrulation brain homeobox 2)
